Transcription factor: MAFB (MAF bZIP transcription factor B)
Species: Homo sapiens
Database: TransmiR v3, literature

Repressed microRNAs (1):
- hsa-mir-506: PMID 27542202
